Structure: alveolar system
Species: Mus musculus
Database: Alliance of Genome Resources curated wild-type expression
Identifier: EMAPA:32692
Parent terms: part of lung
Child terms with annotated genes: left lung alveolar system (3); lung alveolus (155); alveolar duct (4); alveolar sac (11); alveolus smooth muscle (1); alveolar septum (16); right lung alveolar system (2)
Aspect: anatomical structure

Genes expressed here (20):
- Abca3 (ATP-binding cassette, sub-family A member 3): (TS28, immunohistochemistry) PMID:16982851
- Acta2 (actin alpha 2, smooth muscle, aorta): (TS27, immunohistochemistry) PMID:30348760; (TS28, immunohistochemistry) PMID:30348760
- Casp3 (caspase 3): (TS27, immunohistochemistry) PMID:19710174
- Dpysl2 (dihydropyrimidinase-like 2): (TS26, immunohistochemistry) PMID:11025205
- Eln (elastin): (TS28, immunohistochemistry) PMID:30348760; (TS27, immunohistochemistry) PMID:30348760; 2 more
- Emcn (endomucin): (TS27, immunohistochemistry) PMID:28811219
- Erg (ETS transcription factor): (TS27, immunohistochemistry) PMID:28811219
- Errfi1 (ERBB receptor feedback inhibitor 1): (TS28, immunohistochemistry) PMID:19710174; (TS27, immunohistochemistry) PMID:19710174; 1 more
- Foxa2 (forkhead box A2): (TS26, immunohistochemistry) PMID:11458389
- Kcnj15 (potassium inwardly-rectifying channel, subfamily J, member 15): (TS25, RNA in situ) PMID:10906485
- Nkx2-1 (NK2 homeobox 1): (TS26, immunohistochemistry) PMID:11458389
- Npnt (nephronectin): (TS24, RNA in situ) PMID:11546798
- Nrp1 (neuropilin 1): (TS28, immunohistochemistry) PMID:11025205; (TS26, immunohistochemistry) PMID:11025205
- Plod3 (procollagen-lysine, 2-oxoglutarate 5-dioxygenase 3): (TS28, immunohistochemistry) PMID:16996725
- Sema3a (sema domain, immunoglobulin domain (Ig), short basic domain, secreted, (semaphorin) 3A): (TS26, immunohistochemistry) PMID:11025205
- Sftpb (surfactant associated protein B): (TS26, immunohistochemistry) PMID:11458389
- Sftpc (surfactant associated protein C): (TS28, immunohistochemistry) PMID:19710174; (TS26, immunohistochemistry) PMID:9731531; 3 more
- Sox9 (SRY (sex determining region Y)-box 9): (TS26, immunohistochemistry) PMID:40177910
- Stk33 (serine/threonine kinase 33): (TS28, immunohistochemistry) PMID:16176263; (TS28, RNA in situ) PMID:16176263
- Tgfbi (transforming growth factor, beta induced): (TS25, RNA in situ) PMID:10913330

Further genes annotated to more specific terms (160):
Abhd2, Ace2, Acvrl1, Adam17, Adamts6, Adcy7, Adgrb2, Adgre1, Adgre5, Adgrf5, Adipor2, Aff1, Ager, Akt1, Apoc2, Aqp5, Arf6, Arg1, Atp1a1, Atp1b1, Atp8a1, Axl, Bcl2, Bmpr1a, Bmpr1b,
Bmpr2, Brk1, Ca4, Cacna1c, Capn7, Cav1, Ccn2, Cdh1, Cdkn1a, Cebpa, Cebpd, Cela1, Cep164, Chrna5, Chst3, Col1a1, Col1a2, Col4a1, Col4a3, Creb1, Ctnnb1, Ctsc, Cxcl12, Dspp, Egfr,
Epas1, Fbln5, Fermt1, Fgfr2, Fgfr4, Flcn, Foxa1, Foxf1, Foxp2, Fras1, Fzd1, Gata6, Gja1, Gprc5a, Gpx1, Grhl2, Grk5, Gsk3b, Gtf2i, Hmgn2, Hmox1, Hmox2, Hopx, Icam1, Il33,
Irx1, Ism1, Itga6, Kcnj13, Kdr, Ksr1, Lama3, Lamb1, Lamp3, Lats2, Lepr, Limk2, Lipg, Lmbr1l, Lmo4, Lpcat1, Lpl, Lrrk2, Macf1, Map7, Mapkapk2, Matn4, Mcrip1, Mir154, Mki67,
Mrc1, Mrc2, Mtmr2, Mtor, Muc1, Myb, Napsa, Ncoa4, Ndrg2, Nhs, Nkx2-9, Npas1, Nr3c1, Osmr, Ostf1, Pdgfa, Pdgfra, Pdlim7, Pdpn, Pecam1, Phf14, Phpt1, Ppm1f, Ppm1g, Ppp1r14a,
Psap, Ptprk, Ptprm, Retnla, Rras2, Satb1, Scpep1, Sema5a, Serpina5, Serpinb2, Sfta3, Sftpa1, Shh, Slc40a1, Slc9a6, Smad1, Smad4, Snai1, Tcf7, Tcf7l1, Tcf7l2, Tgfbr1, Tgfbr2, Thbd, Thbs3,
Timp2, Timp3, Tlr4, Tmem116, Tnc, Twsg1, Usp22, Vegfa, Vim, Vwa2
